FAM111B
Homo sapiens, Harmonizome dataset Pathway Commons Protein-Protein Interactions

family with sequence similarity 111, member B. This gene encodes a protein with a trypsin-like cysteine/serine peptidase domain in the C-terminus. Mutations in this gene are associated with an autosomal dominant form of hereditary fibrosing poikiloderma (HFP). Affected individuals display mottled pigmentation, telangiectasia, epidermal atrophy, tendon contractures, and progressive pulmonary fibrosis. Alternative splicing results in multiple transcript variants encoding distinct isoforms. A paralog of this gene which also has a trypsin‐like peptidase domain, FAM111A, is located only 16 kb from this gene on human chromosome 11q12.1. [provided by RefSeq, Apr 2014] (NCBI Entrez Gene Database, 374393)

Link: http://www.ncbi.nlm.nih.gov/gene/374393
Set type: interacting protein
Association: protein-protein associations from low-throughput or high-throughput protein-protein interaction data
Measurement: association by data aggregation

Genes (2):
ATP13A2, UBC
